REACTOME_BACTERIAL_INFECTION_PATHWAYS
Homo sapiens, MSigDB 2026.2.Hs, Reactome pathways

Bacterial Infection Pathways

Exact source: R-HSA-9824439

Members (106):
MAP2K3, EEF2, LAMC1, CALM2, SFPQ, LAMA4, RNF213, VPS33B, UBB, LAMA3, COL4A5, NHERF4, CBLL1, CTNNB1, MET, LTF, PGK1, SNAP25, SH3GL1, LAMB3, GBP3, ENO1, COL4A3, COL4A1, LAMA1,
MAPK3, STAM, SV2C, FN1, GBP1, RAB7A, GSK3A, COL5A2, TRIM27, CASP4, CTNND1, ANTXR2, LAMB2, FURIN, MAP2K6, CORO1A, COL5A3, LAMC2, HBA2, SYT1, GBP2, RPS27A, UPK1A, COL4A4, SYT2,
EPCAM, STX1B, MAPK1, MAP2K7, SV2A, GBP4, CDH1, MAP2K1, TXNRD1, HBA1, CTSG, B2M, RAB5A, KPNB1, NOS2, ATP6V1H, VAMP2, DUSP16, MAP2K4, GRB2, SRC, MRC1, LAMC3, SH3GL3, HGS,
STX1A, KPNA1, SH3GL2, SV2B, VAMP1, UBE2D2, EPS15, HBEGF, HSP90AA1, HSP90AB1, UBA52, LAMB1, CALM1, GUCY2C, PDCD6IP, STAM2, UBC, ANTXR1, LAMA5, LAMA2, COL4A2, TLR2, COL4A6, COL5A1, MAP2K2,
CD9, SH3KBP1, GBP6, HBB, CBL, CALM3
